Gene set: skip
Species: Homo sapiens
Database: Harmonizome dataset GeneRIF Biological Term Annotations
Set type: biological term
Association: gene-biological term associations from literature-supported statements describing functions of genes
Measurement: association by literature curation

Genes (19):
- PPIL1 (peptidylprolyl isomerase like 1)
- SPHKAP (SPHK1 interactor, AKAP domain containing)
- RHOA (ras homolog family member A)
- INPP5K (inositol polyphosphate-5-phosphatase K)
- LNX1 (ligand of numb-protein X 1)
- PLEKHM2 (pleckstrin homology and RUN domain containing M2)
- ARL5B (ARF like GTPase 5B)
- SIRT1 (sirtuin 1)
- KIF5B (kinesin family member 5B)
- FOXN3 (forkhead box N3)
- TP53 (tumor protein p53)
- TRIB1 (tribbles pseudokinase 1)
- MYC (MYC proto-oncogene, bHLH transcription factor)
- COL5A1 (collagen type V alpha 1 chain)
- MEN1 (menin 1)
- CDKN1A (cyclin dependent kinase inhibitor 1A)
- GLI1 (GLI family zinc finger 1)
- SNW1 (SNW domain containing 1)
- TGFB1 (transforming growth factor beta 1)
